Organism: Rattus norvegicus
Source: Rat Genome Database disease ontology annotations
Evidence codes: ISO sequence orthology

Genes annotated directly (1):
- Smc5 (structural maintenance of chromosomes 5): ISO from OMIM; ISO from ClinVar PMID:25741868

Disease: Atelis syndrome 2
An autosomal recessive disorder characterized by poor overall growth with microcephaly and short stature, dysmorphic facial features, and congenital cardiac defects. Caused by homozygous or compound heterozygous mutation in the SMC5 gene on chromosome 9q21.
Identifier: DOID:9005150
Synonyms: ATELS2; Mosaic Variegated Aneuploidy Syndrome 6; MVA6; POOR GROWTH, MICROCEPHALY, DYSMORPHIC FACIES, AND CARDIAC DEFECTS
Parent terms: is a mosaic variegated aneuploidy syndrome; is a Cardiovascular Abnormalities; is a Atelis syndrome
